# H3K4me3 brain microvascular endothelial cell hg19

Organism: Homo sapiens
Source: Enrichr library ENCODE Histone Modifications 2015
Set type: genes marked by a histone modification in a cell type, from ChIP-seq
Resource: http://genome.ucsc.edu/ENCODE/downloads.html

Genes (2101):
ZNF625 SIDT2 RNASET2 SNORD68 PPP1R9A RPL15 IL4R GALNT6 SNORA7A GDPD5 PKD1 RPP38-DT FBXL8 LENG8 PAIP1 ZNF628 DLX6 SNX27 ZSWIM6 CLEC2B MFSD6 MAP7 DNAJB12 TSPYL3 MIR4740
AMACR FMNL2 PUS7 TMEM86A MDFI PRKCH PSMD6 AGFG1 USP9X PCDHGC5 IL17D GSTA4 RARA LMNB1 RPS10 JMY PCDHGB4 CHRDL1 FAM169A EFCAB10 INAVA LINC02872 YAE1 AHCY AARD
PTGFR ENO4 HIF3A MIR30A NEDD4 NAP1L4 ANKRD18A C1RL RPSAP52 MIR4710 KIF9-AS1 QKI ZFHX2 HSD17B7 HMCN1 URB1 RITA1 PMF1-BGLAP ZNF581 MPZL3 XKR8 PDE8A PDCD10 TBX2 PHYH
SNORD75 ZNF740 BIRC3 CNIH4 NPAS3 PKIG FOXO4 BID GPATCH1 ZSWIM7 BCR LOC100507050 ZFP3 FAM219B MAIP1 TRPC3 ABHD14A-ACY1 CNKSR2 TLR3 LYSMD2 AS3MT MNT ZNF446 MYNN ZSWIM8
CLTCL1 FAM185A PRTFDC1 FBXW7 TMEM192 LOC100288069 EML6 FBXO48 PSMD13 KIAA0586 TRIM2 SLC12A2 LACC1 HEXA-AS1 POM121 ZFPL1 LOXL3 ALKAL1 MCF2L2 TIMM13 LEMD2 ECI1 KCTD8 ZFYVE9 IMMT
SNORD54 CCDC157 HEXD ZNF428 DISC1 NFIA TSPYL2 DYNLRB1 ORC4 CENPO CCDC134 LOC100129387 LPAR4 TMEM91 UBLCP1 EOGT GTF2H2C SPCS1 NBPF1 TENT4B HIP1R MAGI2 CCDC117 GRIK2 TMEM59L
TAF6 STX3 NDFIP2 UBE2B P4HTM NOTCH2NLA NKAPL HNRNPL SUPT16H LOC728613 PCDHGA10 FAM76B JTB TMEM158 PDIA3 PIGS GATD1 RAC1 N4BP1 SNORA21 KCNT2 SHFL LOC100131193 LONRF3 MARCHF4
RFX8 SNRPC TNK2 TRMT2B CTF1 LINC00574 USP38 ELAC1 RHEB UACA KY RXYLT1 RDH14 SCGN ALDOC TMEM138 FHIP1A FBXL15 GLIDR LIG3 ZMYND12 LOC285074 LARP1B CCDC74A OTUD7B
POLG HAPSTR1 LOC100507589 LOC100630918 OXCT1 STK11 RASA2 SLC7A8 AHCYL2 CPSF3 JOSD1 DPY19L2P2 FBXO25 MZT2B NACAD ZNF658 CUL1 EFS GGA1 NMB KBTBD3 NCKAP5 RAB13 AMER2 MRPL28
TBXA2R DGAT1 RC3H2 CACNB4 SNX3 ZNF252P-AS1 DUT CHD9 GSTM2 CBX3 SLC12A5 ANKHD1 BPNT2 P2RX6 ZNF629 DNAH14 SLC35E2B CIMIP6 WDR48 SNORA13 TMEM62 SLC2A1 CRIP3 MICOS13 RYR3
UBE3C NPAS1 PSMD1 SNAP47 SPATA32 CTDSP1 IFT74 DAP3 DYRK3 FRAS1 COLGALT2 CHST6 SNTB1 EIF3L DEPDC7 PTBP2 ADIPOR1 FBXL19 IFT172 SHPRH SOBP EML5 C11orf91 PPP2R5A HELB
LRRC37A3 CMTR2 PLPP3 NEK8 SDK1 EPHA3 SLAIN2 NIPSNAP3B CAMSAP1 RPP25 ZNF445 MPDU1 COL7A1 AAK1 BAIAP2 TRIM7 PIP5K1B NICOL1 MRPL45 MIR4492 POLR1G ZNF804B PBX4 PAPOLB NPRL2
TXLNA MIR2682 LOC284276 GADL1 ZNF69 KHNYN SGMS2 KAT6B KCNMB4 CLPSL2 SNORD60 SLC35G2 PAK6-AS1 TRAF3IP2-AS1 SIRT7 RPLP1 UBE2H SIK3 FAABTP ST8SIA5 SNRPD3 RAPGEF3 LHX4 SGK3 PI4K2A
ST6GAL1 RNF175 LAYN CDH2 MAP3K1 LRAT CXXC1 CHAF1B TTC21A RMND5A RPL23AP7 NFE2L2 WDR82 LRRC34 UBN2 ZNF322 AUTS2 KCND2 MREG YPEL2 EPM2A ALKBH7 LOC100287177 ZYG11A UAP1L1
MEGF9 LOC139201 DNAAF11 H2AC7 RAB19 CYP46A1 MIR3936HG KLHL18 SP1 ZSCAN16 SNORD61 INGX CENPS-CORT TRAF3 HIPK3 PCDHGA7 KMT2A GTF2H2C_2 ZNF792 ZNF365 SNORA14B RAI1 NT5C3B KHSRP BTD
ZNF625-ZNF20 CEP164 SPRED1 ACVRL1 FLT1 ARL6 BRSK1 SLC16A13 OTULIN ZSWIM4 B3GNT9 CHCHD6 TCF7 BTBD9 SNTB2 MCOLN3 LOC100133091 ZNF862 CCDC28A BOK-AS1 MND1 NUCB1 CNPY2 C1RL-AS1 LOC387723
HECTD4 ALDH16A1 DDX39B RBM24 CLSTN1 SPATA2 FKBP8 LAPTM4A MIR3661 GLUD2 MIR34B DNPH1 FOXN2 SNORD76 ETS1 MAP2K7 CNTN5 BBS5 NPL SHISAL2A ORAI1 AGPAT1 GNA14 CORO7 STON1-GTF2A1L
DCPS EBF3 MEIG1 ZNF763 TMEM144 KLRG2 CTXN2 MN1 FAT4 SEC24B ATP2B2 FAM117A PIP4K2B ITPA CFAP95 PTPN4 UCP1 PLPPR4 COXFA4L3 C17orf107 FBXW8 ITGA10 PPP4C TP53INP1 LOC100507462
CHST11 PIR GYG1 TBC1D19 STK25 PILRB SYPL1 RABEP2 TCEA1 NIPSNAP3A STAG3L4 COA4 ZNF473 PCDHGB3 METTL24 TCP11L1 APH1B FAM91A1 CRYZ STON1 MAP1B ECT2L BOC NAGLU RNF217-AS1
SIRT4 ITGA3 PPFIA3 BAG2 NECAB1 LOC554206 IL6R MIR638 KPNA3 DLST BMP2 PYGO1 PLCB4 OSBPL9 ZNF442 KAT6A RASGRP2 APLN ZNF853 ZNF2 TEP1 GSTO2 TMTC2 CCS PLEKHO1
TOR3A EEPD1 STAC NDP MYB H2AC13 PDE1B COL1A2 BCL2L12 ADPRH ATL2 LOC100128252 UBAC2 FLT3LG YWHAB IFT25 DLG4 LY6S-AS1 RBMS3 PTP4A1 COMTD1 FCSK ICA1L KNL1 ATOSA
LOC643037 SLC25A10 MAP3K6 E2F2 ZNF493 NUDT19 ZNF687 CDK11A CCDC160 OASL THEM4 NAPEPLD PACS2 LOC440434 XKR9 GLRA2 EPB41L4A-AS1 CCDC85B MCFD2 PSMB2 IVD LRRTM1 ERMAP LOC100630923 ILDR2
TMEM131 KLHDC1 HYMAI C1QBP DDX5 CERCAM SMAD2 CRAMP1 MIR191 SNORD44 RPRM SLC2A4 BTAF1 TAF9 TLE1 SS18L1 FBRSL1 BCL10 MYO5C FRMPD4 OXSR1 GJA3 ZDHHC21 FAIM SH3KBP1
PACSIN1 MKS1 ENDOG FAM117B UGCG NOVA1 GAPVD1 IGF2BP3 PRKAR1B PARP9 MPPE1 DDX3X IDI1 PAXIP1 NIPAL4 LOC400752 P2RY2 CHORDC1 CNIH3 ANKMY1 RABL2B ELP6 ZSCAN12P1 ZFP69 LOC645206
B3GALT5-AS1 LOC100507064 MARCHF9 MIR935 LMAN2 CRLS1 RPSA2 MRPL11 MAPRE2 GCH1 CFAP73 CDK2AP1 ABCG2 UVRAG LOC100287482 CYFIP1 H2AC4 PCBD1 ARL4A ARHGEF11 DHX57 LY6K CEP112 LOC100133315 AKAP13
DR1 ANKEF1 SPTSSB CFAP206 UPP1 GRB14 ZXDB CPS1 TOB2P1 MADD TRPS1 CCDC51 MIR4783 COPA HECW2 PLXNB2 CD2AP LOC392232 ATXN2 CHST3 ZBED3 ZNF263 ALKBH5 KCNJ12 ADAMTS7
IQSEC3 RABL2A KCNF1 PCYOX1 VRK2 GPAT4 SLC18B1 USP34 PCDHGA1 ZNF844 EPHA2 MAB21L1 MIR19B1 BASP1 BCAP29 BMAL1 H2AC20 LOC255130 B3GNT4 OIP5-AS1 ARHGAP11B H1-10-AS1 PEF1 FIS1 EDF1
SNORD28 TMEM25 TMEM102 DDHD2 BACE1 ULK1 TNRC6A CLHC1 C12orf56 SLC39A8 TYW1 TMEM17 ARPP19 HMSD TPRA1 GRID2 KHDRBS1 PKDCC SLC19A3 PHF14 SNORD25 JRK BCL2L1 IGF2R NUDT18
UBE2V2 WIPF1 YBX1 PROS1 CYP39A1 IRS2 CCDC142 YPEL1 NCR3LG1 PRSS12 CHMP6 NRF1 LTBP2 PDCD7 GRSF1 INSYN2B CCSAP MIR17 PAF1 BCO1 JDP2 HSD17B7P2 CLMP CHPF LOC340544
NEFM LOC100507032 TNFRSF10B BRWD1 ZNF711 LOC100128822 SV2B RNF207 GEN1 HERC1 ZNRF2P1 MAP1S SLC22A3 NKX6-1 RANBP9 GSTM1 CLPB AKIRIN2-AS1 PLAA KCTD20 LOC100506649 HSPB2 MTHFS LRRC56 SERTAD4
JHY CEMIP KCTD11 CEP68 HLA-H ZNF688 PCDH7 MPZL1 TOR1AIP1 RFC4 ZNF362 KHDRBS3 PIAS4 CFAP46 PDK1 EXOSC8 MOB2 GAS7 LOC100129845 GLUL FILIP1 TTC9 DNMT3B MEOX1 GABPB2
IFIT2 STARD4 ALDH5A1 PIGB CABCOCO1 APBB1 ZSCAN31 CCDC22 MYBL1 SOWAHB IDH3A PCDHGA4 LOC93622 TBC1D14 GARIN5A LOC643837 PRKD1 SEC22C LINC01465 ZKSCAN8 DORIP1 KIAA0513 NFE2L3 COQ6 FANCA
MIR9-2 OAS3 AVL9 DIS3L2 LOC100133991 ACOT7 TMEM185B EPHB3 MAK GPR107 NAGS CYB5D2 DZIP1L FDXACB1 DYDC2 PRKACA KCTD3 PPP2R3C TMEM248 SNORD30 WNK4 RPL23AP82 TAF4 CMPK2 ZNF813
SPACA5 PLEKHG2 F10 CRELD1 BPTF HEXIM2 AADAT LAPTM4B TRMU PEX14 CDH9 SIAH1 KCNQ5 MYORG PPFIBP2 ART5 RPS27L ZNF592 ZNF782 FRMPD1 ZMYM3 RALGAPB SNORD80 DOCK2 ZCCHC14
LOC401463 CXCR4 NAA38 CDK13 ISL1 HEXIM1 RASA1 IFT80 ONECUT1 UGT8 MASTL SLC6A6 CCDC61 METTL18 MRRF MOGAT1 TXNDC12 RIPPLY2 RNF138P1 LEPROTL1 DGKG SENP1 ELOVL6 NMRAL2P MIR760
PNRC2 NOS1AP HERC3 ANTKMT KRCC1 CIMIP5 LOC643733 ARID1A NUAK1 LOC100288198 RPL24 ATP23 BROX HERPUD1 SNORA48 FADD SNORA63 MIR1470 MIRLET7I FJX1 SACK1B GPRIN3 TMEM123 LOC387647 COL6A4P1
TMUB2 CR1 ATP10D PLPP4 ZNF286A EFHD1 CFAP251 EPC2 LOC100652846 FLJ35946 MESP2 ZFP64 HS3ST1 CHD3 CARMIL1 HEXA ZNF354C ARHGEF37 NEMP2 SEPTIN7P9 LOC100216001 HSPB2-C11orf52 FAM86C1P PRICKLE4 TUBGCP2
NPY1R DCLK2 ERC2 MED24 NUP160 FANK1 DNAJC6 ALOX12 TNIK FAM241B KCNK6 TIGD6 FDX1 DIPK2A DNAH11 SPMIP4 CDC25A LINC00526 WWC2 DRC8 KDR SLC16A9 SNHG4 VPS37C MPHOSPH10
PSMA1 LOC442421 DNASE1L1 LOC728743 GAS2 CDCA2 WASHC2EP P3H3 AGPAT5 ZNF324 LOC100287944 HAAO IRAK1BP1 SSH2 SNORA71D RASGRF2 SLC71A2 ST3GAL6 SLX4IP ADORA2B PRPF40B TSHZ2 ELL3 LOC220729 DHDH
VGLL3 USP53 VAT1L ANKHD1-EIF4EBP3 MSH2 FAM174B IGF1R PCDH17 H2BC26 HEATR6 CYRIB VPS36 WASHC2A AGTR1 MAP4 CEP250 H3C4 RNF103-CHMP3 NPEPPS RND1 SP110 COQ2 LOC100130451 ARID2 PRRG4
IRS1 BRWD3 SLC2A13 NOG DOCK10 YTHDF2 MRPS12 LRP3 NFKB1 PBX1 POLE WBP1 HSD52 MLST8 PPP3CC TRIM28 IRX5 PAQR5 LOC100131289 CCDC121 LOC400891 TGIF1 MIR4784 PIM3 URGCP-MRPS24
LAMB1 TMEM53 TARBP1 ZNF335 TTLL11 JADE2 H3C6 RRP7A LYRM4 ANKS1B UQCC1 ANOS1 CHSY1 SIRT1 CBX6 TNFRSF21 PIGV ZNF843 PTMA CHMP1A TLCD4-RWDD3 ZNF101 LOC100506686 DAGLA RAB21
ELF4 RIT1 SIX4 ELMOD1 PRKCA LOC100507217 CASK NIPAL2 TENT4A PLCXD2 BRPF3 ARHGAP20 SLC41A1 ZNF134 ADGRV1 IMP4 TIMELESS DCHS2 PRPF3 DDX1 ANKRD11 CCL2 LCORL FLRT2 KLHL32
CYB5R2 CCN3 H1-10 LOC643201 ZNF22-AS1 DNAJC4 ADAMTS14 FSTL1 KLC4 SNORA64 ITGAV H2BC12 FIZ1 SPEN-AS1 NIM1K DNAH10 AGBL5 SLC37A2 ACTC1 DCC SEMA3A LOC100289509 EFNA4 LRIG3 EFCAB7
ACTL10 SESTD1 SOX5 PRNP QTMAN MIR21 RUNX1T1 DKK1 FBN2 DDX19A PMS1 SPIN4 PFN4 VSTM5 UBE2G2 CHRNA5 INTS15 PSME1 ZNF777 HSPA7 ZFP1 DNAJC7 MGC16275 RNF10 TMEM201
ZDHHC14 TJP2 MAP3K21 RASSF10 GSDMD ST6GAL2 PODN TBC1D1 MIR3655 FANCG SDC1 H2BC14 TP53BP1 WASH2P PRDM16 ZBTB8B ARHGAP12 INKA2 PLEKHA2 ARL6IP4 PPFIA2 P2RX5 WDR26 THAP12 TSGA10
TONSL PPP3R1 FAM111B CR1L ZNF555 AXL CDC14B SNORD36B CREB3L1 GGTA1P SLITRK3 TRPV2 MIR18A MIR4638 TLCD5 TMEM181 P2RY6 FABP5P3 NAALAD2 CC2D2B SPEG NIPSNAP1 PPIA RBM20 LIF
ZNF641 ING1 IST1 RAVER2 UBE2E1 MED14 RO60 FSTL3 NME5 H2BC18 FBXO11 GATD3 TUBGCP6 LOC728819 BSG ZBBX PDAP1 ZFP36L1 KLHL17 MIR933 ZNF25 PPM1L SERPINB1 BEND5 SH3TC1
SFI1 TRAPPC4 ADRA2A CTBP1-DT FAM161B PLOD3 DIRC3 SNORD18A CORO1B MAP3K5 LOC100132352 H4C9 PJVK LOC494558 PTPRD SQOR CGGBP1 CA12 TMEM204 SLF2 MACROD1 CPOX CDK11B SARM1 MIR4258
ARHGAP31 GCLM RNF146 YWHAQ TIMM17B ST7-AS1 LOC283335 CADPS2 MIR17HG SH3GLB1 TBCK ZNHIT1 CHMP4C POGK WWC2-AS2 LINC01138 GATAD1 EBLN3P PLEKHM1P1 NUS1 FYTTD1 BEAN1 CNOT9 LOC728084 TRIM14
CMTM7 KIF20A RAET1K ARPC4-TTLL3 LOC100131434 RPL27A CREBL2 DYNC1I1 BOD1L1 MARVELD2 RYBP RASSF5 TICRR JAK2 LOC388588 SLC20A2 ERVK13-1 SYNGR4 ARIH2OS SCCPDH HCAR1 XKR4 FIBCD1 PSMD14 CENPS
DIS3L S1PR3 LOC100288432 LRRC45 CAPN15 PI4K2B GORASP1 ABHD6 CTNNA1 PFKM AP5B1 ZIK1 NIBAN2 EFNA5 TM2D1 PCDHGB7 MIA3 IRAK3 KCNAB2 ROBO2 TBC1D4 HS3ST3B1 ITPKC LOC100134368 ZNF709
SHH RPRD1A GTPBP3 ATG4D PTPN21 CT62 UNC80 EIF4E1B ZNF324B CEP41 LOC100506930 RAP2A LOC339874 PRKCE CNNM2 CLN5 MBD3 BTG2 SNRPA FGFR1 REL-DT KIF1B PARD3B RASSF2 NTN4
NUP42 NUP153 PES1 PLXNA4 LOC100130992 ZBTB7A XPO6 SLC35D3 HAPLN3 CSTB RAB27B EGLN3 CA5B NRK ZNF570 DNAJC28 LOC728392 MACROH2A2 CDR2 S100A13 PCDHGA2 MAT2A CLVS2 OTUB2 APOM
CENPT LOC375295 SLC25A14 PTPMT1 MAML1 HUNK CDKN1C PCOLCE2 AP1S3 YIPF6 LOC284798 SMIM13 NCAPD2 SMAD4 PFDN4 ELP1 LOC100506757 LINC00954 PGGHG GPR150 LOC645513 GALNT5 LHFPL1 INPP5E MAPK1
NOL4L RIC8A RNF19B FBXL2 CYP7B1 TGOLN2 ADAMTS20 RIMS3 WBP4 LGALSL FAM181B MIR3656 FAXC LOC91149 FMO5 H2BC6 ARFGEF1 PTGR3 MRPL38 RHOC TMEM35B AKAP11 INO80D C3orf38 PCDHGA9
LGR4 LINC00466 JAZF1-AS1 ADRA1B MATCAP2 NHLRC2 FAM219A DHFR2 RPS10-NUDT3 PPP6R3 CUL4A LMNTD1 ZMAT1 GCDH ITGB5 PIK3C3 LOC440356 MIR1292 LOC283143 IFI44 TBPL1 VWA1 PIGU KCMF1 CPD
MPP2 ADRB2 SNORD139 MACF1 SCN1B TRANK1 NRXN1 METTL5 SMCHD1 DRC2 DNAAF5 LOC100302401 INPPL1 NOPCHAP1 ENGASE ACVR2B FASTKD2 MOCS2 KCNQ1OT1 CDC123 CFAP300 RIBC1 LOC100507401 ZNF829 WWP1
DIP2A MIR212 SLC22A4 GPN2 GPR37 APP SHROOM2 RPS19 E2F6 LOC402160 FUT2BP DTWD2 CPED1 THAP8 PCP4L1 PRKG1 PHPT1 KCNJ8 TAF3 FTSJ3 LOC728723 LDHD FKRP PALS2 KAT2B
CASP9 ADAP2 RNF43 MAST2 ZNF568 GARS1 PLA2R1 PBDC1 TRAF5 PFKFB4 COPS8 SAMD14 GSTP1 ZNF440 LENG1 TM6SF1 CYP24A1 SSTR2 SLFN12L BAZ1B LOC100505854 FHIP2B ADAT3 C17orf75 CUL3
CERT1 EPHB2 PATJ SHISA4 LRRFIP1 AIG1 ARMC5 COL8A1 ADGRA3 SPATS2 ZNF787 QDPR PF4 ZNF768 THAP4 PSMA4 ZNF12 SLK MAEA ZNF510 ZNF682 ZBTB16 SLC33A2 HIPK1 KDM4A
MB21D2 LAP3 THAP10 UBR5 HERC5 MTUS1 ESPL1 HDAC4 FLJ44511 C1orf35 GLCE CATSPER2P1 CRNDE CCDC110 PNMA2 TTC32 OBSL1 SNORD104 NECTIN3 FBXL13 LRIG2 CORO1A KCTD12 ESRRA A1BG
MTARC1 SYNPO2 AKAP12 YJU2 TNRC6B PLXNC1 SNORD100 FBXO30 RIMS1 RUSC1-AS1 UBN1 CDON YAP1 CACNA1G LOC100506033 UPF2 RANBP1 PCDHGA3 BMS1 DENND1B BCL3 NME3 CCDC102B PGAP3 CDC20B
LOC644145 ZDHHC4 VMA22 SLC25A48 ZNF75A CTDSP2 CDC14A VLDLR HNRNPUL2 H3C3 TMEM63A CRY1 TIMM9 KIF6 NR2C2 ZNF775 RASEF TMEM63C HIGD2A SYT9 ARMC8 AMOT GPHRB IDE CDNF
CYTL1 SLC6A4 MATR3 MESP1 ADGRL2 CD164 UBE2Q2 IRS4 CRY2 HDAC7 FRMD5 MORN5 FAM43B RBKS FST HAR1B CCDC81 H2BC15 DOCK1 SLC4A1AP TCHP KLF13 CACNG4 YEATS4 CYLD
ADAMTS5 RAB12 NFATC2 MIR3678 CPEB2 MARCHF6 GEMIN8P4 SRSF8 MXI1 CAMK2D SLC9A8 SNORA61 ZNF717 ZNF784 HNRNPUL2-BSCL2 CDYL2 KCNE5 MYO18A GPAT3 SMAD3 APH1A MICAL1 ELFN2 PSMB5 EREG
MBNL3 ZNRF2P2 FAHD2B TVP23B CXCL2 RNF31 KIF13B WNT3 CORO7-PAM16 CSAD IDH2 CDK2AP2 TLL1 ATP5ME MANSC1 SNX5 CERS2 ECRG4 TMEM240 CLSPN LENG9 SESN3 KDM6A PIEZO1 GOLM2
CCDC28B ZBTB20 MTARC2 ABCD1 LOC338799 LOC647323 ZNF264 FAM171A1 FLII PDXDC1 CLUHP3 STARD8 CTSF SIAH2 TNFRSF14 XKR5 SS18 RBMS2 DUSP19 PPT1 CARINH VAMP3 KLF16 DNAJC9 LAMA3
SETMAR H2BC7 MYO1D LATS1 DHRS4L1 TMEM196 NDUFA13 SLC8A3 PPP2CB POLI GBE1 RNF139 SLC39A10 CFAP144 LOC100506207 RPP40 CTDNEP1 ZC3H12C LOC100289178 CXCL14 LOC401074 MARCHF8 MICAL2 EFNB2 PROSER2
THAP7-AS1 PBXIP1 STRIP2 ZEB1 DLG1 ABHD14A MAPKAPK5 CGREF1 BMP3 AIFM2 LOC220906 SYNE2 CHMP4A KLC2 ZNF75D ZNF771 HTR7 CAPN1 STX10 ANO5 SNORA78 ZNF783 LOC440700 RFTN2 PPP1R13L
DISP3 MAP3K3 MIDEAS ARHGEF26-AS1 HMG20A ELAPOR1 GLIPR1L1 LIX1L ZNF547 TIMM8A PHLDA3 KBTBD11 MEAF6 LRBA CXXC4 STXBP5 PRMT2IP ZNF414 TUBB6 MIR3928 PRR18 FXR1 ATXN7 MRPL48 STKLD1
MDGA1 LOC100129250 PANK4 ZXDA BMP4 LOC100128292 LOC439994 TRAPPC2B ASXL1 SYT17 TMEM266 DSP SH2B1 LOC100130950 ANKRD20A5P HAS2 EWSR1 LOC100289561 ZFR GFRA2 MCM7 FZD2 COMMD10 OTUD3 MINAR1
EPB41L3 MIS18BP1 ZDBF2 TRMT44 EIF4G3 TGFBR1 MEGF6 NR2F6 CPT1C DNAAF19 SNX11 DYNC2I2 ZNF574 PIK3CD WDR70 FARP1 ZNF84 STC2 ZC3H18 MAP2K2 PCDHGB5 CORO2B PPP1R12A LINC00670 LPIN3
CASZ1 LOC389765 FAM174A BOK DCXR CCDC63 ABCG4 THNSL2 MAPDA CYB5D1 PEX11B PAGR1 C6orf147 ACOX1 CTDSPL2 TLK2 LOC400236 FGF2 MAPK7 INPP5J GPS1 TNFAIP3 HTR2A DPY19L3 VAMP4
H2BP1 NRP2 MIXL1 HMGN4 CNPY3 ASXL3 ANKRD27 SLIRP-OT1 CSF1 MIR199A1 TWIST1 MRPL4 CEPT1 B9D1 ZFP42 ABCE1 FAM222A MROH8 IGSF3 PKIA ZNF318 PPP1R14A UBXN2B NEK10 SCYL2
SLC36A1 CPE STPG2 DYRK1A FDX2 ZNF793 PLOD2 GABRE HTT-AS NPHP3-AS1 TIGD7 CIDECP1 DRC11 AR ZNF702P BACE2 GPR161 FBXO45 NPC1 PTPN11 FMO4 SNORD12 PMF1 LOC100288846 ST7
PCNX2 ZNF296 BYSL LOC641518 ZBTB42 CHLSN CNTN1 LMNTD2 RUBCNL GPR173 MAFB RORB MYPN ERAP1 MEIS1 LOC646762 ICE1 ENO1-AS1 ZNF431 MGC2752 PROSER1 TMEFF1 LANCL2 IGFBP3 STEAP2
TTC23L KIAA1614 CNOT8 CBS GNMT MIR3613 CXCL3 P2RY1 H2AC14 POM121C NRM UTP18 AIMP2 UBTF SP3 MIS12 PRDM1 LOC100128338 CCNI2 ZNF652 LINC00240 SNORD38A LTBP3 HTRA2 C1R
KIRREL2 PABPC3 ZNF815P ZNF491 ENKD1 MEX3A ATP8B3 HOATZ RAD17 FER1L5 UNK LOC375196 IL1RAPL1 LDB1 CACYBP MFSD1 CITED1 TSLIG2 UNC45A OCEL1 DGKD HRAS CKMT2 EIF6 SPTSSA
TRIM62 AGMAT SCYL3 MBD6 KMT5B KIAA1586 ZC3H14 NONO CTU1 CHSY3 NUMB TESMIN CSMD3 BMPR2 POC1A APOLD1 TBC1D9B SUMO2 MAP3K10 REPIN1 H4C12 LINC00028 RSPO3 LOC100499177 ACIN1
SLC71A3P HSPD1 EPHX2 SLC38A1 NEURL3 AKAP8 CTSA H2BC21 EDIL3 PEAK1 LOC100506409 SLC1A3 SMO ZNF334 RHOV PGAM1 PTCH1 SNORD74 WWC3 AGPAT3 CBLL1 ARMC7 ENOSF1 RGMB EIF4ENIF1
AGO2 TFAP2E ARF1 CAMK1D RAET1G ZNF488 ISY1-RAB43 PCDHGB2 ZFYVE28 ATP6AP2 TTC31 SPAST IGSF9 IQGAP2 ATXN7L2 DBF4 ING5 KRT18 PKP1 STK11IP C20orf96 TSPAN12 DRAM1 CAHM RAB40C
RALGAPA1 TMTC1 SH3GL2 ARPC4 CITED4 SETD7 IFI44L ZNF518B GADD45GIP1 HYDIN CFL1P1 MIR125B1 ZNF837 SYNDIG1 YY1AP1 P2RX5-TAX1BP3 MIR193A RUNDC3B ACP2 GATAD2A C1orf216 SMURF2 SLC66A1LP LRRC37BP1 ZFAND3
CCDC138 SLC2A14 C8orf82 ELMOD2 ZNF33B NUDT5 CROCC ADAM23 TMEM221 WDR45 FRRS1L SRCAP TRPC1 ISY1 ZNF443 RNF38 LNPEP OSBPL2 LOC100134713 MATN2 GLYCTK GTF2A1 NRN1 SLC25A51 FBXW11
SVEP1
